Organism: Homo sapiens
Source: Harmonizome dataset GO Molecular Function Annotations 2015
Set type: molecular function

Genes (1):
- ALG2 (ALG2 alpha-1,3/1,6-mannosyltransferase)

Gene list: gdp-man:man1glcnac2-pp-dol alpha-1,3-mannosyltransferase activity
Catalysis of the reaction: beta-D-Man-(1->4)-beta-D-GlcNAc-(1->4)-D-GlcNAc-diphosphodolichol + GDP-alpha-D-mannose = alpha-D-Man-(1->3)-beta-D-Man-(1->4)-beta-D-GlcNAc-(1->4)-D-GlcNAc-diphosphodolichol + GDP + H+. This reaction is the transfer of an alpha-D-mannosyl residue from GDP-mannose into lipid-linked oligosaccharide, forming an alpha-(1->3)-D-mannosyl-D-mannose linkage. (Gene Ontology, GO_0004378)
Link: http://amigo.geneontology.org/amigo/term/GO:0004378
